Organism: Drosophila melanogaster
Source: FlyBase phenotype annotations (phenotypic class, or the anatomical structure affected)

Genes whose perturbation gives this phenotype (1):
- pnt (pointed): pnt<Δ56> PMID:8244007; pnt<Δ18> PMID:8244007

Phenotype: larval abdominal 8 posterior commissure
Any larval abdominal posterior commissure (FBbt:00001125) that is part of some larval abdominal 8 neuromere (FBbt:00111040).
Identifier: FBbt:00001133
Parent terms: is a larval abdominal posterior commissure; part of larval abdominal 8 neuromere
